Organism: Candidozyma auris
Source: Gene Ontology annotations
Aspect: molecular function
Evidence codes: IEA electronic annotation

Genes annotated directly: enables, IEA (20):
B9J08_004172 CJI97_001490 CJI97_001922 B9J08_004176 B9J08_002377 B9J08_004177 CJI97_004239 CJI97_004220 CJI97_004237 CJI97_004241 CJI97_000133 B9J08_004111 B9J08_004175 CJI97_004174 CJI97_005462 B9J08_004156 B9J08_004173 CJI97_004236 B9J08_004858 CJI97_004240

GO term: triacylglycerol lipase activity
Catalysis of the reaction: a triacylglycerol + H2O = a diacylglycerol + a fatty acid + H+.
Identifier: GO:0004806
Synonyms: TAG activity; triglyceride lipase activity
Parent terms: is a lipase activity; is a carboxylic ester hydrolase activity
